Organism: Homo sapiens
Source: ChEA3 tissue library, endocrine glands
Content: genes co-expressed with the factor in samples of this tissue

Co-expressed genes (300):
NKX2-1, TG, BMP7, PLXNB1, SLC25A29, KRT18P13, ZMAT1, NT5C2, RORC, RHPN1, RECQL5, HIRA, CERS4, CACNA1I, C16orf89, DUOXA1, APMAP, RUSF1, RGL3, TSHR, HHEX, SLC20A2, VSIG2, PAN2, MMP15,
ASAH1, MNMIP1, USP20, EPS8L1, MBD6, IFT140, EPHB6, SLCO2A1, GLCCI1, CLDN3, SAT1, PATZ1, ESAM, TOM1L2, RAPGEF3, TDRP, KLHL14, MUC15, TRIB1, ECHDC2, DCAF8, SNX1, CIRBP, FAAH, RRBP1,
VEGFA, CNKSR1, CELSR2, ID4, CPE, PKMP3, CDK5RAP3, PLPP3, LRRC75B, RING1, AKT2, DRC11, FZD1, PBXIP1, PDIA3, SLC38A10, SEMA4A, SCN4B, PDE8B, GOLGA8N, DUOX1, FHIP1B, BDH2, WDR86, SALL1,
ANXA9, CRY2, COL23A1, RCBTB2, POGZ, NTRK2, ARVCF, ST6GALNAC2, UBTF, ENDOU, ABCA2, ENPP7P11, OLFML2A, KCTD10, DLG3, RPL39P40, PPP1R14C, CNDP2, SDC2, GALNT18, ARHGEF16, LUC7L2, ERBB2, SRSF5, ORMDL3,
LENG8, SLC25A42, RALY, TPT1, GS1-124K5.10, TMEM125, F11R, PAX8, MYH14, TAPBPL, RP4-669P10.19, CCDC187, SLC22A17, RIOX2, JMJD7-PLA2G4B, RP11-1348G14.6, ARHGEF17, PRDM16, VEGFC, ACOX2, HDAC1, ZNF10, EPCAM, SFTA3, ESRP2,
MYO15B, BOC, PAK1, FSCN2, UBXN10, ZNF300P1, PTPN21, WDR6, EPB41L4B, MYLIP, SPINT2, GOLGA8B, ARMCX2, TSPOAP1, ALS2CL, SULT1C2, UBA7, FOLR1, CPQ, AIF1L, CARNS1, CTBP2, EMC10, EPM2AIP1, TMEM243,
EVPL, CYTH1, GGT7, NPHP4, HOPX, TPMT, HSD17B3, CYTH2, PRR15L, GOLGA8J, KSR1, LTBP4, ENTREP1, FMOD, CAMSAP3, ECRG4, LHPP, BNIP3P30, CLIC3, TOB2, CD81, IER2, ABHD12, TMC4, PGAP3,
ZBED2, SH3BGRL2, BCAM, RAB25, LTBP3, TSC2, REEP5, CAPSL, TMEM50B, LCN12, LRIG3, BHLHE41, MTCH1, NLRP1, PPIL2, CALCOCO1, B3GNT9, PLEKHH1, MTERF4, MARCKSL1, GNA14, KCNC3, DDX5, ACVR1, PDIK1L,
FOXE1, DUOXA2, FBF1, JUNB, ALDH1A1, RFTN1, STXBP6, ZBTB7C, C1orf210, PNPLA7, GPRC5A, DTX3, CPVL, SLC25A27, CD24, MBIP, TPD52, HSD17B4, RXRB, GSE1, PHF1, AC255361.1, ALKAL1, ZMIZ2, NPNT,
CRTC1, HSP90B1, ZMIZ1, DOCK3, KIF12, KCNK5, SLC6A13, CA4, EGR1, SCNN1G, SLC4A5, ARHGEF19, GNAS, LBH, CCNI, ST3GAL5, GBA2, BNIP3P18, MCF2L, CTNND1, RNF146, SF1, GPRASP1, VAMP1, PODXL,
GSTM2, ELMO3, MAOA, ENPP5, HEG1, RIPK3, ZNF76, FYN, TXNDC11, CABIN1, PPARD, PBX2, PRSS50, CTA-246H3.8, MYO5C, FUCA1, SUGP2, APLP2, PLVAP, PABPC1L, SPACA5, SPARCL1, IFT172, CRABP1, FBN3,
DMTF1, NEBL, SMAD6, GRID1, PEBP4, CPSF7, ALDH5A1, SORT1, SNX5, KRTDAP, C2CD5, ID1, LIPG, NALF2, RTN3, GOLGA8A, HLA-DMB, ABAT, RAB11B, ZSCAN1, JUP, RP4-816N1.8, ISLR, TPCN1, ST3GAL1

Transcription factor: ZSCAN18 (zinc finger and SCAN domain containing 18)
